Organism: Mus musculus
Source: miEAA, MNDR mature

microRNAs (111):
- mmu-miR-666-3p
- mmu-miR-99b-5p
- mmu-miR-409-5p
- mmu-miR-151-3p
- mmu-miR-126a-5p
- mmu-miR-466j
- mmu-miR-134-5p
- mmu-miR-27a-5p
- mmu-miR-598-3p
- mmu-miR-146a-5p
- mmu-miR-21a-5p
- mmu-miR-23a-3p
- mmu-miR-15b-5p
- mmu-miR-381-3p
- mmu-miR-212-3p
- mmu-miR-31-5p
- mmu-miR-328-3p
- mmu-miR-26a-5p
- mmu-miR-142a-3p
- mmu-miR-449c-5p
- mmu-miR-107-3p
- mmu-miR-652-3p
- mmu-miR-195a-5p
- mmu-miR-33-5p
- mmu-let-7b-5p
- mmu-miR-346-5p
- mmu-miR-433-3p
- mmu-miR-194-5p
- mmu-miR-763
- mmu-miR-29b-3p
- mmu-miR-706
- mmu-miR-320-3p
- mmu-miR-298-5p
- mmu-miR-92a-3p
- mmu-miR-16-5p
- mmu-miR-18b-5p
- mmu-miR-19a-3p
- mmu-miR-485-5p
- mmu-miR-105
- mmu-miR-29c-3p
- mmu-miR-337-3p
- mmu-miR-30e-5p
- mmu-let-7g-5p
- mmu-let-7i-5p
- mmu-miR-133b-3p
- mmu-miR-140-5p
- mmu-miR-1967
- mmu-miR-124-3p
- mmu-miR-128-3p
- mmu-miR-340-3p
- mmu-miR-485-3p
- mmu-miR-20b-5p
- mmu-miR-488-3p
- mmu-miR-203-3p
- mmu-miR-193b-3p
- mmu-miR-466e-3p
- mmu-miR-146b-5p
- mmu-miR-19b-3p
- mmu-miR-181c-5p
- mmu-miR-18a-5p
- mmu-miR-27a-3p
- mmu-miR-181d-5p
- mmu-miR-449b
- mmu-miR-455-5p
- mmu-miR-15a-5p
- mmu-miR-25-3p
- mmu-miR-23b-3p
- mmu-miR-326-3p
- mmu-miR-409-3p
- mmu-miR-101b-3p
- mmu-miR-9-3p
- mmu-miR-17-5p
- mmu-let-7e-5p
- mmu-miR-155-5p
- mmu-miR-451a
- mmu-let-7a-5p
- mmu-miR-431-5p
- mmu-miR-27b-3p
- mmu-miR-125a-5p
- mmu-miR-145a-5p
- mmu-miR-376b-3p
- mmu-miR-20a-5p
- mmu-miR-484
- mmu-miR-222-3p
- mmu-let-7f-5p
- mmu-miR-181a-1-3p
- mmu-miR-489-3p
- mmu-miR-301a-3p
- mmu-let-7d-5p
- mmu-miR-22-3p
- mmu-miR-342-3p
- mmu-miR-98-5p
- mmu-miR-144-3p
- mmu-miR-181a-5p
- mmu-miR-27b-5p
- mmu-miR-106a-5p
- mmu-miR-762
- mmu-miR-101a-3p
- mmu-miR-200c-3p
- mmu-miR-221-3p
- mmu-miR-135b-5p
- mmu-miR-24-3p
- mmu-let-7c-5p
- mmu-miR-93-5p
- mmu-miR-29a-3p
- mmu-miR-338-3p
- mmu-miR-106b-5p
- mmu-miR-141-3p
- mmu-miR-30a-5p
- mmu-miR-873a-5p
- mmu-miR-132-3p

microRNA set: Multiple Sclerosis, Chronic Progressive
